GO0047497 mitochondrion transport along microtubule
Mus musculus, miEAA, miRWalk GO mature

microRNAs (11):
mmu-miR-124-3p, mmu-miR-136-5p, mmu-miR-149-5p, mmu-miR-223-3p, mmu-miR-297a-5p, mmu-miR-301b-3p, mmu-miR-324-3p, mmu-miR-425-5p, mmu-miR-758-3p, mmu-miR-7b-5p, mmu-miR-9-5p
